Relations of Homo sapiens DPCD in curated interaction databases, through Pathway Commons

DPCD interacts with APP (BioGRID) [PMID 21832049]; ARF5 (BioGRID) [PMID 35831314]; BAG3 (BioGRID) [PMID 23824909]; BRD3 (BioGRID) [PMID 30554943]; BTRC (BioGRID) [PMID 25900982]; CDC37 (IntAct) [PMID 25036637]; CFTR (IntAct) [PMID 36012204]; COPS5 (BioGRID) [PMID 31950832]; DNAAF10 (BioGRID) [PMID 28561026]; EXD2 (BioGRID) [PMID 32877691]; HMCES (BioGRID) [PMID 35831314]; LSM3 (BioGRID) [PMID 33961781]; LY86 (BioGRID) [PMID 33961781]; MAN2B1 (BioGRID) [PMID 35831314]; MYBPHL (BioGRID) [PMID 33961781]; NUFIP2 (BioGRID) [PMID 29395067]; OFD1 (IntAct/BioGRID) [PMID 26638075]; PHETA1 (BioGRID) [PMID 33961781]; PLEKHA4 (BioGRID) [PMID 31091453]; PLOD2 (BioGRID) [PMID 35831314]; PPP6R2 (IntAct/BioGRID) [PMID 24255178]; RABGGTA (IntAct/BioGRID) [PMID 28514442, 33961781]; RPAP3 (IntAct/BioGRID) [PMID 25036637]; RPS6KA3 (BioGRID) [PMID 35831314]; RUVBL1 (IntAct/BioGRID) [PMID 17353931, 17643375, 28514442, 28561026, 33961781, 35271311].
DPCD interacts with RUVBL2 (IntAct/BioGRID/HPRD) [PMID 16189514, 17353931, 17643375, 25416956, 28514442, 28561026 and 3 more]; SMAD4 (BioGRID) [PMID 31932471]; SMAP2 (BioGRID) [PMID 29395067]; STK38L (IntAct) [PMID 30108113]; TBK1 (BioGRID) [PMID 29395067]; TNFSF13 (BioGRID) [PMID 33961781]; TUFM (BioGRID) [PMID 32877691].